microRNA set: AADN04024601.1
Species: Gallus gallus
Database: miEAA, miRBase Chromosomes precursor

microRNAs (1):
- gga-mir-12293
